Organism: Caenorhabditis elegans
Source: WormEnrichr library Coexpression Predicted GO Biological Process 2018
Set type: genes predicted for the term from their co-expression with genes already linked to it

Genes (121):
- acdh-10 (putative medium-chain specific acyl-CoA dehydrogenase 10, mitochondrial)
- acl-12 (Putative 1-acyl-sn-glycerol-3-phosphate acyltransferase acl-12)
- acox-1.1 (Acyl-coenzyme A oxidase acox-1.1)
- acox-1.6 (Acyl-coenzyme A oxidase)
- acox-3 (Acyl-coenzyme A oxidase acox-3)
- amph-1 (Amphiphysin)
- atf-4 (Transcription factor atf-4 homolog)
- atgp-1 (Aamy domain-containing protein;alpha-glucosidase)
- B0395.3 (Choline/carnitine acyltransferase domain-containing protein)
- C17C3.1 (Acyl-coenzyme A thioesterase 8)
- C26C6.9 (GOLD domain-containing protein)
- cdf-2 (Cation efflux protein cytoplasmic domain-containing protein)
- cex-2 (Calexcitin-2)
- clp-4 (Calpain clp-4)
- cpt-2 (Calponin-homology (CH) domain-containing protein;Choline/carnitine acyltransferase domain-containing protein)
- cpt-5 (Choline/carnitine acyltransferase domain-containing protein)
- cth-1 (cystathionine gamma-lyase)
- ctl-1 (Catalase-2)
- ctl-2 (Peroxisomal catalase 1)
- cyp-33A1 (CYtochrome P450 family)
- cyp-33C7 (CYtochrome P450 family)
- cyp-34A9 (CYtochrome P450 family)
- cysl-2 (Bifunctional L-3-cyanoalanine synthase/cysteine synthase)
- D2021.4 (Acyl-CoA thioesterase-like C-terminal domain-containing protein;HotDog ACOT-type domain-containing protein)
- D2030.2 (ATP-dependent Clp protease ATP-binding subunit clpX-like, mitochondrial)
- D2063.1 (alcohol dehydrogenase)
- daf-22 (Non-specific lipid-transfer protein-like 2)
- decr-1.1 (putative oxidoreductase F53C11.3)
- dhp-1 (Dihydropyrimidinase 1)
- dhs-21 (L-xylulose reductase)
- dhs-28 (Ketoreductase domain-containing protein)
- dif-1 (Protein dif-1)
- dlk-1 (Mitogen-activated protein kinase kinase kinase dlk-1)
- ech-4 (Delta(3),Delta(2)-enoyl-CoA isomerase)
- ech-8 (Enoyl-CoA Hydratase)
- egl-44 (TEA domain-containing protein;Transcription enhancer factor-like protein egl-44)
- ets-9 (ETS domain-containing protein)
- exc-5 (DH domain-containing protein)
- F25E2.3 (Acyl-CoA thioesterase II)
- F26A3.4 (Protein-tyrosine-phosphatase)
- F35F10.1 (PAW domain-containing protein)
- F41C3.8 (MARVEL domain-containing protein)
- F41E7.2 (Cation/H+ exchanger transmembrane domain-containing protein)
- F49E12.10 (Fatty acid hydroxylase domain-containing protein)
- fat-5 (Delta(9)-fatty-acid desaturase fat-5)
- fbxl-1 (F-box/LRR-repeat protein fbxl-1)
- ftn-1 (Ferritin)
- ftn-2 (Ferritin)
- gid-2 (RING-Gid-type domain-containing protein)
- glc-1 (Glutamate-gated chloride channel alpha)
- gob-1 (Trehalose-phosphatase)
- gpa-17 (G Protein, Alpha subunit)
- gpcp-1 (Putative glycerophosphocholine phosphodiesterase GPCPD1 homolog 1)
- gpd-2 (Glyceraldehyde-3-phosphate dehydrogenase 2)
- gpd-3 (Glyceraldehyde-3-phosphate dehydrogenase 3)
- gpdh-2 (Glycerol-3-phosphate dehydrogenase;putative glycerol-3-phosphate dehydrogenase 2)
- gst-42 (putative maleylacetoacetate isomerase)
- hacl-1 (2-hydroxyacyl-CoA lyase)
- hgo-1 (Homogentisate 1,2-dioxygenase)
- hif-1 (Hypoxia-inducible factor 1;PAS domain-containing protein)
- his-71 (Histone H3.3 type 1)
- hpd-1 (4-hydroxyphenylpyruvate dioxygenase)
- hrg-1 (Heme transporter hrg-1)
- ikb-1 (Death domain-containing protein)
- jun-1 (BZIP domain-containing protein;Transcription factor jun-1)
- K05B2.4 (Acyl-coenzyme A thioesterase 1-like)
- K07E3.4 (formate--tetrahydrofolate ligase)
- kgb-1 (GLH-binding kinase 1)
- kmo-1 (Kynurenine 3-monooxygenase)
- lfe-2 (Inositol-trisphosphate 3-kinase homolog)
- lgmn-1 (legumain)
- lonp-2 (Lon protease homolog 2, peroxisomal)
- mak-1 (MAP kinase-activated protein kinase mak-1)
- maoc-1 (MaoC-like domain-containing protein)
- mdl-1 (Mad-like protein 1)
- mecr-2 (Enoyl-)
- ncr-1 (NPC intracellular cholesterol transporter 1 homolog 1)
- nekl-2 (Serine/threonine-protein kinase nekl-2)
- nhr-69 (Nuclear hormone receptor family member nhr-69)
- nhr-8 (Nuclear hormone receptor family member nhr-8)
- nhr-80 (Nuclear hormone receptor family member nhr-80)
- nhx-4 (Sodium/hydrogen exchanger)
- nlp-31 (QWGYGGY-amide)
- paf-2 (Platelet-activating factor acetylhydrolase homolog 2)
- pmk-3 (Mitogen-activated protein kinase pmk-3;mitogen-activated protein kinase)
- ppm-2 (putative protein phosphatase 2C T23F11.1)
- pqm-1 (Zinc finger transcription factor pqm-1)
- prx-11 (Peroxisomal biogenesis factor 11)
- prx-13 (Peroxisomal membrane protein PEX13)
- prx-5 (TPR_REGION domain-containing protein)
- prx-6 (Peroxisomal ATPase PEX1)
- psd-1 (Phosphatidylserine decarboxylase beta chain)
- qdpr-1 (Dihydropteridine reductase)
- R07E3.4 (ADP/ATP translocase)
- R11F4.1 (putative glycerol kinase)
- sek-1 (Dual specificity mitogen-activated protein kinase kinase sek-1)
- sgk-1 (Serine/threonine-protein kinase sgk-1)
- slc-25A29 (Mitochondrial carnitine/acylcarnitine carrier protein CACL)
- sma-10 (Leucine-rich repeats and immunoglobulin-like domains protein sma-10)
- soc-2 (Leucine-rich repeat protein soc-2)
- sta-2 (Signal transducer and activator of transcription b)
- sulp-8 (STAS domain-containing protein)
- swt-1 (Sugar transporter SWEET1)
- syx-2 (Putative syntaxin-2)
- tatn-1 (Tyrosine aminotransferase)
- tmem-135 (Transmembrane protein 135 homolog)
- ttm-2 (Protein ttm-2)
- unc-14 (RUN domain-containing protein)
- unc-83 (KASH domain-containing protein;Nuclear migration protein unc-83)
- unc-98 (Zinc finger protein unc-98)
- vhp-1 (Tyrosine-protein phosphatase vhp-1;protein-tyrosine-phosphatase)
- W03F9.4 (Choline/carnitine acyltransferase domain-containing protein)
- Y105C5A.24 (Protein kinase domain-containing protein)
- Y32F6B.1 (Solute carrier organic anion transporter family member)
- Y47G6A.5 (Tyrosine-protein kinase)
- Y4C6B.2 (Amino acid transporter transmembrane domain-containing protein)
- Y51A2D.13 (PLD phosphodiesterase domain-containing protein)
- Y70G10A.3 (Solute carrier organic anion transporter family member)
- Y87G2A.2 (Acyl-coenzyme A thioesterase 8)
- zipt-2.1 (Zinc transporter ZIP3)
- ZK550.6 (putative phytanoyl-CoA dioxygenase)

Set: cellular lipid catabolic process (GO:0044242)
